Gene set: Intrauterine Adhesions
Species: Homo sapiens
Database: Harmonizome dataset DisGeNET Gene-Disease Associations
Link: https://www.disgenet.org/browser/0/1/0/C1704274
Set type: disease
Association: gene-disease associations curated from genetic association studies
Measurement: genetic association by data aggregation from genome-wide association and other genetic association studies

Genes (18):
- AKT1 (AKT serine/threonine kinase 1)
- ARHGAP29 (Rho GTPase activating protein 29)
- CXCL12 (C-X-C motif chemokine ligand 12)
- CXCR4 (C-X-C motif chemokine receptor 4)
- EGF (epidermal growth factor)
- ESR1 (estrogen receptor 1)
- MMP9 (matrix metallopeptidase 9)
- NUS1 (NUS1 dehydrodolichyl diphosphate synthase subunit)
- POU5F1 (POU class 5 homeobox 1)
- RUNX2 (RUNX family transcription factor 2)
- SDC1 (syndecan 1)
- SMAD2 (SMAD family member 2)
- SMAD3 (SMAD family member 3)
- SMAD4 (SMAD family member 4)
- SMAD7 (SMAD family member 7)
- SOX2 (SRY-box transcription factor 2)
- TGFB1 (transforming growth factor beta 1)
- VEGFA (vascular endothelial growth factor A)
